peroxisome signal sequence receptor activity
Xenopus laevis, Gene Ontology annotations

Binding to a peroxisomal targeting sequence, a short stretch of amino acids found in a protein that acts as a signal to localize the protein to the peroxisome.

Identifier: GO:0000268
Synonyms: PTS receptor
Parent terms: is a signal sequence receptor activity
Aspect: molecular function
Evidence codes: IDA direct assay

Genes annotated directly (1):
- pex5.S (peroxisomal biogenesis factor 5 S homeolog): enables, IDA PMID:35931083
